Set: Primary lysosome
Species: Homo sapiens
Database: Enrichr library Jensen COMPARTMENTS
Set type: proteins located in a subcellular compartment
Resource: http://compartments.jensenlab.org/

Genes (15):
- DEFA3 (defensin alpha 3)
- VAMP7 (vesicle associated membrane protein 7)
- HEXB (hexosaminidase subunit beta)
- DEFA4 (defensin alpha 4)
- SNAP23 (synaptosome associated protein 23)
- HEXA (hexosaminidase subunit alpha)
- STX3 (syntaxin 3)
- DEFA1 (defensin alpha 1)
- STXBP2 (syntaxin binding protein 2)
- STX7 (syntaxin 7)
- MPO (myeloperoxidase)
- VAMP8 (vesicle associated membrane protein 8)
- AZU1 (azurocidin 1)
- ANXA11 (annexin A11)
- DEFA1B (defensin alpha 1B)
